# regulation of Wnt signaling pathway, planar cell polarity pathway

Organism: Danio rerio
Source: Gene Ontology annotations
Aspect: biological process
Evidence codes: IBA biological aspect of ancestor; IMP mutant phenotype; IPI physical interaction

Any process that modulates the frequency, rate or extent of Wnt signaling pathway, planar cell polarity pathway.

Genes annotated directly (2):
- adgra3 (adhesion G protein-coupled receptor A3): acts upstream of or within, IMP PMID:23821037; IPI with UniProtKB:B1H321 PMID:23821037
- dact1 (dishevelled binding antagonist of beta catenin 1): involved in, IBA

Further genes annotated to more specific terms (2):
dvl3a, nphp4

Identifier: GO:2000095
Synonyms: regulation of PCP pathway; regulation of Wnt receptor signaling pathway, planar cell polarity pathway; regulation of Wnt receptor signalling pathway, planar cell polarity pathway; regulation of Wnt-activated signaling pathway, planar cell polarity pathway
Parent terms: is a regulation of non-canonical Wnt signaling pathway
Regulates: regulates Wnt signaling pathway, planar cell polarity pathway
Child terms with annotated genes: positive regulation of Wnt signaling pathway, planar cell polarity pathway (2)
